# immunodeficiency 45

Organism: Rattus norvegicus
Source: Rat Genome Database disease ontology annotations
Evidence codes: ISO sequence orthology

A primary immunodeficiency disease characterized by impaired control the replication of certain viruses and failure to develop an antiviral state in response to alpha-interferon or beta-interferon that has material basis in homozygous or compound heterozygous mutation in the IFNAR2 gene on chromosome 21q22.11.

Genes annotated directly (1):
- Ifnar2 (interferon alpha and beta receptor subunit 2): susceptibility, ISO from OMIM

Identifier: DOID:0111994
Synonyms: IMD45
Parent terms: is a autosomal recessive disease; is a primary immunodeficiency disease
